Organism: Xenopus tropicalis
Source: Gene Ontology annotations
Aspect: cellular component
Evidence codes: IBA biological aspect of ancestor; IEA electronic annotation; ISS sequence or structural similarity

Genes annotated directly (7):
- ift122 (intraflagellar transport 122): part of, ISS; IBA
- ift140 (intraflagellar transport 140): part of, IBA
- ift43 (intraflagellar transport 43): part of, IEA; ISS; IBA
- ttc21a (tetratricopeptide repeat domain 21A): part of, IBA
- ttc21b (tetratricopeptide repeat domain 21B): part of, IBA
- wdr19 (WD repeat domain 19): part of, IEA; IBA
- wdr35 (WD repeat domain 35): part of, IEA; IBA

GO term: intraciliary transport particle A
The smaller subcomplex of the intraciliary transport particle; characterized complexes have molecular weights of 710-760 kDa.
Identifier: GO:0030991
Synonyms: intraflagellar transport complex A; intraflagellar transport particle A
Parent terms: is a protein-containing complex; part of intraciliary transport particle
